Gene list: TG(16:0/16:0/16:1(9Z))[iso3]
Species: Homo sapiens
Database: Harmonizome dataset HMDB Metabolites of Enzymes
Link: http://www.hmdb.ca/metabolites/HMDB05359
Set type: metabolite
Association: protein-metabolite associations by manual literature curation
Measurement: association by literature curation

Genes (30):
- APOC2 (apolipoprotein C2)
- CEL (carboxyl ester lipase)
- CES1 (carboxylesterase 1)
- CPT1A (carnitine palmitoyltransferase 1A)
- CPT1B (carnitine palmitoyltransferase 1B)
- CPT2 (carnitine palmitoyltransferase 2)
- DGAT1 (diacylglycerol O-acyltransferase 1)
- DGAT2 (diacylglycerol O-acyltransferase 2)
- GPAT3 (glycerol-3-phosphate acyltransferase 3)
- LIPA (lipase A, lysosomal acid type)
- LIPC (lipase C, hepatic type)
- LIPE (lipase E, hormone sensitive type)
- LIPF (lipase F, gastric type)
- LIPG (lipase G, endothelial type)
- LPL (lipoprotein lipase)
- MGLL (monoglyceride lipase)
- MOGAT1 (monoacylglycerol O-acyltransferase 1)
- MOGAT2 (monoacylglycerol O-acyltransferase 2)
- MOGAT3 (monoacylglycerol O-acyltransferase 3)
- MTTP (microsomal triglyceride transfer protein)
- P4HB (prolyl 4-hydroxylase subunit beta)
- PLB1 (phospholipase B1)
- PLIN4 (perilipin 4)
- PNLIP (pancreatic lipase)
- PNLIPRP1 (pancreatic lipase related protein 1)
- PNLIPRP2 (pancreatic lipase related protein 2 (gene/pseudogene))
- PNLIPRP3 (pancreatic lipase related protein 3)
- PNPLA2 (patatin like domain 2, triacylglycerol lipase)
- PNPLA3 (patatin like domain 3, 1-acylglycerol-3-phosphate O-acyltransferase)
- PNPLA4 (patatin like domain 4, phospholipase and triacylglycerol lipase)
